# gluconeogenesis

Organism: Homo sapiens
Source: Harmonizome dataset GO Biological Process Annotations 2025
Set type: biological process
Association: gene-biological process associations from curated gene annotations
Measurement: association by literature curation

The formation of glucose from noncarbohydrate precursors, such as pyruvate, amino acids and glycerol. (Gene Ontology, GO_0006094)

Genes (28):
PGM1 PCNX4 PROC GNPDA1 CRTC2 ENO2 ENO1 PCK1 SLC37A4 PGAM2 SLC39A14 G6PC2 PFKFB1 PGK1 SLC25A10 G6PC1 G6PC3 PCK2 ENO3 PGAM4 ATF4 PPARGC1A PER2 RBP4 CRY1
FBP1 TPI1 PGK2

Link: http://amigo.geneontology.org/amigo/term/GO:0006094
